Organism: Homo sapiens
Source: Harmonizome dataset Kinase Library Serine Threonine Kinome Atlas
Set type: kinase
Association: substrate-kinase associations from high-thorughput phosphoproteomics data
Measurement: protein phosphorylation by PSPA

Genes (100):
- TUBB3 (tubulin beta 3 class III)
- RPL22L1 (ribosomal protein L22 like 1)
- EIF2B5 (eukaryotic translation initiation factor 2B subunit epsilon)
- CLNS1A (chloride nucleotide-sensitive channel 1A)
- NUCLEOLIN (nucleolin multifunctional protein)
- ZDBF2 (zinc finger DBF-type containing 2)
- RILP (Rab interacting lysosomal protein)
- MIER1 (MIER1 transcriptional regulator)
- MLPH (melanophilin)
- NPHP1 (nephrocystin 1)
- WASHC2C (WASH complex subunit 2C)
- SEPTIN9 (septin 9)
- NEK1 (NIMA related kinase 1)
- NPM3 (nucleophosmin/nucleoplasmin 3)
- TUBB1 (tubulin beta 1 class VI)
- KMT2B (lysine methyltransferase 2B)
- HP1BP3 (heterochromatin protein 1 binding protein 3)
- AQR (aquarius intron-binding spliceosomal factor)
- LIN37 (lin-37 DREAM MuvB core complex component)
- TAOK3 (TAO kinase 3)
- G3BP2 (G3BP stress granule assembly factor 2)
- RBPJ (recombination signal binding protein for immunoglobulin kappa J region)
- TRIM33 (tripartite motif containing 33)
- MLXIP (MLX interacting protein)
- WASHC2A (WASH complex subunit 2A)
- CLGN (calmegin)
- STRN4 (striatin 4)
- PRPF38A (pre-mRNA processing factor 38A)
- KAT6A (lysine acetyltransferase 6A)
- KDM4C (lysine demethylase 4C)
- PAPOLA (poly(A) polymerase alpha)
- GTF2I (general transcription factor IIi)
- BZW1 (basic leucine zipper and W2 domains 1)
- ZCRB1 (zinc finger CCHC-type and RNA binding motif containing 1)
- CAVIN4 (caveolae associated protein 4)
- SUDS3 (SIN3A corepressor complex component SDS3)
- LTV1 (LTV1 ribosome biogenesis factor)
- BRMS1 (BRMS1 transcriptional repressor and anoikis regulator)
- WBP11 (WW domain binding protein 11)
- SMARCA4 (SWI/SNF related BAF chromatin remodeling complex subunit ATPase 4)
- ARHGAP9 (Rho GTPase activating protein 9)
- POLR2M (RNA polymerase II subunit M)
- ANKHD1 (ankyrin repeat and KH domain containing 1)
- CCDC97 (coiled-coil domain containing 97)
- ARID4A (AT-rich interaction domain 4A)
- SLC9A5 (solute carrier family 9 member A5)
- IRAG1 (inositol 1,4,5-triphosphate receptor associated 1)
- TRIP12 (thyroid hormone receptor interactor 12)
- PABPC1L2B (poly(A) binding protein cytoplasmic 1 like 2B)
- NOM1 (nucleolar protein with MIF4G domain 1)
- BCLAF1 (BCL2 associated transcription factor 1)
- MYBBP1A (MYB binding protein 1a)
- HDAC2 (histone deacetylase 2)
- CERS2 (ceramide synthase 2)
- PRDM4 (PR/SET domain 4)
- XPC (XPC complex subunit, DNA damage recognition and repair factor)
- NOP2 (NOP2 nucleolar protein)
- COIL (coilin)
- PRPF3 (pre-mRNA processing factor 3)
- GPAM (glycerol-3-phosphate acyltransferase, mitochondrial)
- USO1 (USO1 vesicle transport factor)
- ABT1 (activator of basal transcription 1)
- GCOM1 (GCOM1, MYZAP-POLR2M combined locus)
- DHX16 (DEAH-box helicase 16)
- PCNP (PEST proteolytic signal containing nuclear protein)
- MGA (MAX dimerization protein MGA)
- NUCKS1 (nuclear casein kinase and cyclin dependent kinase substrate 1)
- IP6K2 (inositol hexakisphosphate kinase 2)
- RBM25 (RNA binding motif protein 25)
- SLC4A2 (solute carrier family 4 member 2)
- UVSSA (UV stimulated scaffold protein A)
- ZEB1 (zinc finger E-box binding homeobox 1)
- PCM1 (pericentriolar material 1)
- TYSND1 (trypsin like peroxisomal matrix peptidase 1)
- USP39 (ubiquitin specific peptidase 39)
- QSER1 (glutamine and serine rich 1)
- EIF1AD (eukaryotic translation initiation factor 1A domain containing)
- CHD8 (chromodomain helicase DNA binding protein 8)
- RRP1B (ribosomal RNA processing 1B)
- BRF1 (BRF1 general transcription factor IIIB subunit)
- U2SURP (U2 snRNP associated SURP domain containing)
- CTDP1 (CTD phosphatase 1)
- EIF4G3 (eukaryotic translation initiation factor 4 gamma 3)
- EIF4G2 (eukaryotic translation initiation factor 4 gamma 2)
- STK4 (serine/threonine kinase 4)
- SENP6 (SUMO specific peptidase 6)
- CBL (Cbl proto-oncogene)
- HIRIP3 (HIRA interacting protein 3)
- ANK2 (ankyrin 2)
- TMX1 (thioredoxin related transmembrane protein 1)
- LAT2 (linker for activation of T cells family member 2)
- SZT2 (SZT2 subunit of KICSTOR complex)
- CCNH (cyclin H)
- TTF1 (transcription termination factor 1)
- SETD1B (SET domain containing 1B, histone lysine methyltransferase)
- BOD1L1 (biorientation of chromosomes in cell division 1 like 1)
- EEF1B2 (eukaryotic translation elongation factor 1 beta 2)
- NOLC1 (nucleolar and coiled-body phosphoprotein 1)
- MDN1 (midasin AAA ATPase 1)
- EIF5B (eukaryotic translation initiation factor 5B)

Gene list: ACVR2B
activin A receptor, type IIB. Activins are dimeric growth and differentiation factors which belong to the transforming growth factor-beta (TGF-beta) superfamily of structurally related signaling proteins. Activins signal through a heteromeric complex of receptor serine kinases which include at least two type I (I and IB) and two type II (II and IIB) receptors. These receptors are all transmembrane proteins, composed of a ligand-binding extracellular domain with cysteine-rich region, a transmembrane domain, and a cytoplasmic domain with predicted serine/threonine specificity. Type I receptors are essential for signaling; and type II receptors are required for binding ligands and for expression of type I receptors. Type I and II receptors form a stable complex after ligand binding, resulting in phosphorylation of type I receptors by type II receptors. Type II receptors are considered to be constitutively active kinases. This gene encodes activin A type IIB receptor, which displays a 3- to 4-fold higher affinity for the ligand than activin A type II receptor. [provided by RefSeq, Jul 2008] (NCBI Entrez Gene Database, 93)
